microRNA set: sterol 14-demethylase activity (GO:0008398)
Species: Mus musculus
Database: miEAA, GO Annotations indirect mature

microRNAs (1):
- mmu-miR-26a-5p
